Organism: Mus musculus
Source: MSigDB 2026.2.Mm, Mammalian Phenotype Ontology

Members (5):
Kras, Ociad1, Pdia6, Tcim, Zfand2b

Gene set: MP_INCREASED_GRANULOCYTE_MONOCYTE_PROGENITOR_CELL_NUMBER
increase in the number of a hematopoietic progenitor cell that is committed to the granulocyte and monocyte lineages; these cells are CD123-positive, and do not express Gata1 or Gata2 but do express C/EBPa, and Pu.1
Exact source: MP:0013696
